Organism: Homo sapiens
Source: DisGeNET, curated associations
Class: Disease or Syndrome

Associated genes (4):
- SCN1A (sodium voltage-gated channel alpha subunit 1): score 0.31; CTD; 1 papers
- CACNB4 (calcium voltage-gated channel auxiliary subunit beta 4): score 0.30; CTD; 1 papers
- CHRNA7 (cholinergic receptor nicotinic alpha 7 subunit): score 0.30; CTD; 1 papers
- JRK (Jrk helix-turn-helix protein): score 0.30; CTD; 1 papers

Disease: Symptomatic Generalized Epilepsy
UMLS: C0270854
